GO term: ribonuclease inhibitor activity
Species: Drosophila melanogaster
Database: Gene Ontology annotations
Description: Binds to and stops, prevents or reduces the activity of ribonuclease.
Identifier: GO:0008428
Synonyms: RNA nuclease inhibitor activity
Parent terms: is a nuclease inhibitor activity
Child terms with annotated genes: endoribonuclease inhibitor activity (1)
Aspect: molecular function
Evidence codes: IDA direct assay

Genes annotated directly (1):
- EndoGI (Endonuclease G inhibitor): enables, IDA PMID:19129189

Further genes annotated to more specific terms (1):
BI-1
